Relations of Homo sapiens PARD6G in MSigDB transcription factor motif sets, through Pathway Commons

PARD6G has its expression controlled by MAZ; PRRX2.